Organism: Schizosaccharomyces pombe
Source: PomBase single-locus phenotype annotations

Genes whose perturbation gives this phenotype (2):
- cdc18 (MCM loader): cdc18+ (wild_type, Overexpression, Western blot assay) PMID:11532929
- cdt1 (DNA replication licensing factor Cdt1): cdt1+ (wild_type, Overexpression, Western blot assay) PMID:11606752

Phenotype: increased protein localization to chromatin during mitotic G2 phase
A cell phenotype observed in the vegetative growth phase of the life cycle in which the localization of a protein to chromatin is increased during G2 phase of the mitotic cell cycle.
Identifier: FYPO:0004598
Synonyms: increased protein localisation to chromatin during mitotic G2 phase; increased protein localization to chromatin during mitotic G2 phase during vegetative growth
Parent terms: is a increased protein localization to chromatin during vegetative growth
